# SMAD2/3 Phosphorylation Motif Mutants in Cancer

Organism: Homo sapiens
Source: Harmonizome dataset Reactome Pathways 2014
Set type: pathway

Genes (70):
ARHGEF18, BAMBI, CBL, CCNC, CCNT1, CCNT2, CDK8, CDK9, CDKN2B, CGN, E2F4, E2F5, F11R, FKBP1A, FURIN, HDAC1, JUNB, MEN1, MTMR4, MYC, NCOR1, NCOR2, NEDD4L, NEDD8, PARD3,
PARD6A, PARP1, PMEPA1, PPM1A, PPP1CA, PPP1CB, PPP1CC, PPP1R15A, PRKCZ, RBL1, RHOA, RNF111, RPS27A, SERPINE1, SKI, SKIL, SMAD2, SMAD3, SMAD4, SMAD7, SMURF1, SMURF2, SP1, STRAP, STUB1,
TFDP1, TFDP2, TGFB1, TGFBR1, TGFBR2, TGIF1, TGIF2, TRIM33, UBA52, UBB, UBC, UBE2D1, UBE2D3, UBE2M, UCHL5, USP15, USP9X, WWTR1, XPO1, ZFYVE9

Link: http://www.reactome.org/PathwayBrowser/#/R-HSA-3304356
